Alcohol Withdrawal Delirium
Homo sapiens, Enrichr library DisGeNET

Set type: genes associated with a disease
Resource: https://www.disgenet.org

Genes (18):
GRM7 CCKAR LMO3 DRD3 DBH NPY GRM8 CLOCK GRIK3 CCK ALDH2 VEGFA DRD2 COMT SLC6A4 CNR1 SLC6A3 MAPT
